Organism: Homo sapiens
Source: miEAA, GO Annotations indirect mature

microRNAs (24):
hsa-miR-5088-3p, hsa-miR-34a-5p, hsa-miR-4254, hsa-miR-4530, hsa-miR-6165, hsa-miR-3120-3p, hsa-miR-6081, hsa-miR-26b-5p, hsa-miR-133b, hsa-miR-4695-5p, hsa-miR-502-5p, hsa-miR-892b, hsa-miR-3690, hsa-miR-4722-5p, hsa-miR-6851-3p, hsa-miR-4279, hsa-miR-92a-3p, hsa-miR-1976, hsa-miR-513a-3p, hsa-miR-371a-5p, hsa-miR-133a-3p, hsa-miR-5008-5p, hsa-miR-6886-3p, hsa-miR-4519

microRNA set: TRAF2-GSTP1 complex (GO:0097057)
